# resistance to chemicals: increased (5-fluorouracil)

Organism: Saccharomyces cerevisiae S288C
Source: Saccharomyces Genome Database phenotype annotations

Genes whose perturbation gives this phenotype (21):
- ARG1 (argininosuccinate synthase): null, classical genetics, URA3+ (transformed with URA3 plasmid) PMID:24124444
- ARG2 (acetyl-CoA:L-glutamate N-acetyltransferase): null, classical genetics, URA3+ (transformed with URA3 plasmid) PMID:24124444
- ARG3 (ornithine carbamoyltransferase): null, classical genetics, URA3+ (transformed with URA3 plasmid) PMID:24124444
- ARG7 (glutamate N-acetyltransferase): null, classical genetics, URA3+ (transformed with URA3 plasmid) PMID:24124444
- CPA1 (carbamoyl-phosphate synthase (glutamine-hydrolyzing) CPA1): overexpression, classical genetics PMID:24124444
- CPA2 (carbamoyl-phosphate synthase (glutamine-hydrolyzing) CPA2): overexpression, classical genetics PMID:24124444
- FUR1 (uracil phosphoribosyltransferase): null, classical genetics PMID:2189783; unspecified, classical genetics PMID:2189783
- FUR4 (uracil permease): null, classical genetics PMID:19165343
- GWT1 (glucosaminyl-phosphotidylinositol O-acyltransferase): conditional, classical genetics, uracil-free SC plates | permissive temperature (30°C) PMID:16361252
- HAM1 (nucleoside triphosphate pyrophosphohydrolase HAM1): overexpression, classical genetics PMID:24124444
- HMS1 (Hms1p): overexpression, classical genetics PMID:24124444
- HOG1 (mitogen-activated protein kinase HOG1): reduction of function, systematic mutation set PMID:34663920
- IDP1 (isocitrate dehydrogenase (NADP(+)) IDP1): null, heterozygous diploid, growth in liquid medium PMID:23531409
- LOG1 (Log1p): overexpression, classical genetics PMID:18186026; overexpression, classical genetics PMID:24124444
- RAD27 (multifunctional nuclease RAD27): null, classical genetics PMID:16407331
- RAD51 (recombinase RAD51): null, classical genetics PMID:16407331
- RPB2 (DNA-directed RNA polymerase II core subunit RPB2): reduction of function, systematic mutation set PMID:34663920
- SDT1 (nucleotidase): overexpression, classical genetics PMID:11934891
- UNG1 (uracil-DNA glycosylase): null, classical genetics PMID:16407331
- URA2 (bifunctional carbamoylphosphate synthetase/aspartate transcarbamylase): overexpression, classical genetics PMID:24124444
- URA6 (bifunctional uridylate/adenylate kinase): conditional, classical genetics, permissive temperature (30°C) PMID:3025561

Parent terms: is a resistance to chemicals: increased
